GO term: glycine cleavage complex
Species: Candidozyma auris
Database: Gene Ontology annotations
Description: A protein complex that catalyzes the reversible oxidation of glycine. In E. coli, it has four components: dihydrolipoamide dehydrogenase, glycine dehydrogenase (decarboxylating), lipoyl-GcvH-protein and aminomethyltransferase, also known as L, P, H, and T.
Identifier: GO:0005960
Synonyms: glycine cleavage system; glycine decarboxylase complex; glycine dehydrogenase (decarboxylating) complex; glycine synthase complex
Parent terms: is a oxidoreductase complex; is a transferase complex
Aspect: cellular component
Evidence codes: IEA electronic annotation

Genes annotated directly (1):
- CJI97_000484: part of, IEA
